Relations of Homo sapiens CPS1 in MSigDB transcription factor motif sets, through Pathway Commons

CPS1 has its expression controlled by CDX2; CEBPD; FOXO4; LEF1; REPIN1.